viral hepatitis
Mus musculus, Rat Genome Database disease ontology annotations

A hepatitis that involves viral infection causing inflammation of the liver.

Identifier: DOID:1884
Synonyms: viral hepatitis with hepatic coma
Parent terms: is a hepatitis; is a viral infectious disease
Child terms with annotated genes: Human Viral Hepatitis (201); Animal Viral Hepatitis (2)
Evidence codes: IMP mutant phenotype; ISO sequence orthology

Genes annotated directly (9):
- Ca1 (carbonic anhydrase 1): ISO PMID:12806141
- Stat4 (signal transducer and activator of transcription 4): susceptibility, ISO PMID:24731448
- Ifng (interferon gamma): ISO PMID:17158635
- Ca2 (carbonic anhydrase 2): ISO PMID:12806141
- Trem1 (triggering receptor expressed on myeloid cells 1): disease progression, IMP PMID:27328755
- Il18bp (interleukin 18 binding protein): ISO from ClinVar
- Il2 (interleukin 2): susceptibility, ISO PMID:21162873
- Tert (telomerase reverse transcriptase): disease progression, ISO PMID:17212643
- Tnfrsf13b (tumor necrosis factor receptor superfamily, member 13b): ISO from ClinVar PMID:1600708

Further genes annotated to more specific terms (197):
Abca1, Abcb11, Abcb1a, Ace, Adar, Adipoq, Afp, Aicda, Ang, Apoa1, Apoe, Aurka, Birc3, C1qc, C2, Ca9, Ccl2, Ccl4, Ccl5, Ccn2, Ccnd1, Ccnd2, Ccr3, Ccr5, Cd163,
Cd1d1, Cd209b, Cd226, Cd274, Cd40, Cd68, Cd81, Cemip2, Cldn1, Col1a1, Cpt1a, Crp, Ctla4, Ctnnb1, Cxcl10, Cxcl15, Cyp27b1, Cyp2a5, Cyp2d22, Cyp2e1, Dock8, Eftud2, Eif2ak2, Eif2ak3, F2,
Fas, Fasl, Fbxo11, Foxp3, Ggt1, Gpc3, Gpt, Gpt2, Grap2, Gstm1, Gstt1, H2-Aa, H2-Ab1, H2-Eb1, H2-M3, H2-Pa, Hfe, Hp, Ido1, Ifna, Ifna1, Ifna2, Ifnar1, Ifnar2, Ifnb1,
Ifngr1, Ifnl2, Ifnl3, Igf2, Il10, Il10rb, Il12a, Il12b, Il13, Il17d, Il18, Il1b, Il1rl1, Il21, Il27, Il2rb, Il33, Il4, Il6, Irf1, Irf5, Irf9, Isg15, Itgb6, Itih4,
Itpa, Jak1, Kat2a, Keap1, Kir3dl1, Klrc1, Klrk1, Krt18, Krt8, Ldlr, Lep, Lepr, Lgals3, Lox, Loxl2, Lpl, Map4k4, Mbl2, Mir100, Mir107, Mir122, Mir125b-2, Mir146, Mir148a, Mir155,
Mir181c, Mir190a, Mir192, Mir193b, Mir194-2, Mir204, Mir21a, Mir223, Mir28a, Mir365-1, Mir365-2, Mir378a, Mir455, Mir99a, Mirlet7c-1, Mpl, Mthfr, Mx1, Myc, Myd88, Ncr1, Ncr3-ps, Nfkb1, Nfkbia, Oprm1,
Pdcd1, Plau, Plaur, Ppara, Ppia, Ppp1r15a, Prdm1, Prdx5, Prex2, Prf1, Prkcsh, Pten, Ptprc, Ptx3, Rigi, Rnasel, Samhd1, Scarb1, Slc10a1, Slc11a1, Slc6a4, Smad4, Spp1, Stat1, Stat2,
Stat3, Sting1, Tap1, Tgfb1, Tlr2, Tlr3, Tlr4, Tlr7, Tlr8, Tlr9, Tnf, Tnfaip3, Tnfrsf1a, Tnfsf13b, Ube2l3, Ugt1a1, Ugt1a6b, Usp18, Vdr, Xrcc1, Zc3h12a, Zfhx3
